NFYC (nuclear transcription factor Y subunit gamma)
Homo sapiens, ChEA3, GTEx co-expression library

Content: the 300 genes whose expression follows the factor's most closely across GTEx samples

Co-expressed genes (300):
PMF1, CCDC22, MTMR14, C14orf93, ZNF586, BORCS6, NSUN5, MPPE1, TIMM17B, C2orf68, RNF167, RAF1, SNRNP35, MED11, APBA3, CHMP6, ZNF341, ZMAT5, SNAI3, ZNF865, ARAF, NUDT22, TWF2, ZNF672, SP2,
GPATCH3, C6orf47, TMLHE, RFXANK, SPSB3, TRMT2B, TFEB, DNTTIP1, PYCARD, FRAT2, QTGAL, SH2B2, GEMIN7, ZNF524, PANK4, ARMC7, ZNF787, HSPBAP1, SCNM1, DYSF, ATPAF2, CCDC97, HAUS4, H3-3A, SHLD1,
NME6, ZNF282, ASB16-AS1, RAB1B, XKR8, STX10, FGD3, ZNF784, SWSAP1, MLX, TEPSIN, CDC42BPB, TUBA4A, SCYL3, LINC00324, PCIF1, WAS, TLR9, RASGRP4, AP5B1, GP1BA, MSRB1, NAIF1, ICAM3, GNG5,
DOK3, ZNF319, GPSM3, SEPTIN2, GMIP, SDHAF2, ARHGDIB, RILP, LILRA2, CFP, TMEM71, RNF31, UBOX5, MXD3, ISY1, SHKBP1, ZDHHC18, LSP1, PPP1R3D, SH3BP5L, APOBR, FRAT1, TCP11L2, NCF1B, BIN2,
LINC00528, RNPEPL1, ARL11, HDGFL3, MYO1F, PEAK3, SELPLG, C16orf54, NRF1, NCF2, SLC9A8, NCF4, SUPT4H1, UBR2, C19orf38, DNASE1L1, METTL25, RPS6KA1, DPEP2, SIRPB1, S1PR4, ARSG, TAF8, ZXDC, CCNDBP1,
FBXO6, SPI1, DEF6, LRRC25, RGS19, RCSD1, ARHGAP25, ALKBH1, NFE2, PSTPIP1, ARHGAP30, LILRB3, VAV1, MPIG6B, PPCDC, NCF1C, HCK, ABTB1, CDC42BPA, RIPK3, CDA, PLBD1, CTDNEP1, PLGRKT, TANGO2,
GPR141, SIGLEC5, TNFRSF10C, PELATON, SLC12A9, ZNF438, UBL7, GRK6, C11orf21, FUT7, CAMSAP2, IGSF6, H2BC4, BCKDK, FPR1, STXBP2, ATG16L2, ZNF564, TIPE2, TREML2, FBXO38, MAP2K6, NCF1, VMA12, SNX20,
BACC1, TBC1D25, SIGLEC7, SART1, LPAR2, EPS15L1, CDC50A, MARK2, RHOG, CIDEB, FLAD1, LILRA1, JAML, YIPF1, AGO4, ZNF394, SYK, HRH2, PSTPIP2, HCG27, NLRP12, NQO2, SEMA4A, SLC22A4, BLOC1S3,
LINC01270, CARD8-AS1, DDX59, USP15, GAPT, COQ2, TMEM102, ZNF467, TRMO, CLEC4A, CEACAM3, TTN-AS1, CXCR1, SIRPB2, ST20, CHMP2A, YJU2, CEACAM4, ARHGAP9, TADA2B, RNF113A, CD300LF, LINC02035, TTI2, ADGRE2,
TLR5, ZSCAN16, HBB, YWHAQ, APOBEC3A, CNN3, ADGRE3, MEFV, PRCC, CSF3R, ADAM8, UBALD2, NUBP1, TSPAN32, REM2, S100Z, NRDE2, NFE4, NLRC4, USP10, EVI2B, AQP9, MAP2K7, CYTH4, NFAM1,
BRMS1, VIM-AS1, RAC2, N4BP1, RARA-AS1, GPR132, LIPN, VSIR, LST1, ALKBH4, ADGRG3, NCF4-AS1, EEFSEC, RIPOR2, CDK5RAP1, MGME1, CCNJL, TBC1D22A, TREML3P, TAFAZZIN, INKA2, TOM1, ABT1, C3orf86P, PSMB8-AS1,
TMED1, CFLAR-AS1, HBA2, CCDC12, RBM22, PIK3CD-AS1, LINC00937, PIK3CG, CXCR2, LILRA6, SIRT5, ZNF408, DHRS13, PILRA, CWF19L1, FAM89B, TYROBP, KAT5, CORO1A, RGL4, UNC13D, SSH2, DEDD2, COP1, AGTRAP
